Organism: Drosophila melanogaster
Source: FlyBase phenotype annotations (phenotypic class, or the anatomical structure affected)

Genes whose perturbation gives this phenotype (1):
- pnt (pointed): pnt<Δ56> PMID:8244007; pnt<Δ18> PMID:8244007

Phenotype: larval abdominal 6 posterior commissure
Any larval abdominal posterior commissure (FBbt:00001125) that is part of some larval abdominal 6 neuromere (FBbt:00111038).
Identifier: FBbt:00001131
Parent terms: is a larval abdominal posterior commissure; part of larval abdominal 6 neuromere
